Hyperventilation
Homo sapiens, Human Phenotype Ontology gene annotations

Hyperventilation refers to an increased pulmonary ventilation rate that is faster than necessary for the exchange of gases. Hyperventilation can result from increased frequency of breathing, an increased tidal volume, or both, and leads to an excess intake of oxygen and the blowing off of carbon dioxide.

Identifier: HP:0002883
Synonyms: Rapid breathing
Parent terms: is a Abnormal pattern of respiration
Child terms with annotated genes: Intermittent hyperventilation (7)

Genes with this phenotype in their diseases (38):
- ARL13B (ARF like GTPase 13B): Joubert syndrome 8 (OMIM:612291, 1/1)
- BTD (biotinidase): Biotinidase deficiency (ORPHA:79241, occasional)
- CABP4 (calcium binding protein 4): Sleep-related hypermotor epilepsy (ORPHA:98784, occasional)
- CACNA1H (calcium voltage-gated channel subunit alpha1 H): Childhood absence epilepsy (ORPHA:64280, occasional)
- CAMK2B (calcium/calmodulin dependent protein kinase II beta): intellectual developmental disorder, autosomal dominant 54 (OMIM:617799, 1/10)
- CDKL5 (cyclin dependent kinase like 5): developmental and epileptic encephalopathy, 2 (OMIM:300672); CDKL5-deficiency disorder (ORPHA:505652, occasional)
- CHRNA2 (cholinergic receptor nicotinic alpha 2 subunit): Sleep-related hypermotor epilepsy (ORPHA:98784, occasional)
- CHRNA4 (cholinergic receptor nicotinic alpha 4 subunit): Sleep-related hypermotor epilepsy (ORPHA:98784, occasional)
- CHRNB2 (cholinergic receptor nicotinic beta 2 subunit): Sleep-related hypermotor epilepsy (ORPHA:98784, occasional)
- CIZ1 (CDKN1A interacting zinc finger protein 1): Adult-onset cervical dystonia, DYT23 type (ORPHA:420492, occasional)
- CNTNAP2 (contactin associated protein 2): cortical dysplasia-focal epilepsy syndrome (OMIM:610042, 8/45)
- CPLANE1 (ciliogenesis and planar polarity effector complex subunit 1): Joubert syndrome 17 (OMIM:614615, 8/10)
- CRH (corticotropin releasing hormone): Sleep-related hypermotor epilepsy (ORPHA:98784, occasional)
- DEPDC5 (DEP domain containing 5, GATOR1 subcomplex subunit): Sleep-related hypermotor epilepsy (ORPHA:98784, occasional)
- FBP1 (fructose-bisphosphatase 1): fructose-1,6-bisphosphatase deficiency (OMIM:229700)
- GABBR2 (gamma-aminobutyric acid type B receptor subunit 2): neurodevelopmental disorder with poor language and loss of hand skills (OMIM:617903, 1/1)
- GABRA1 (gamma-aminobutyric acid type A receptor subunit alpha1): Childhood absence epilepsy (ORPHA:64280, occasional)
- GABRB3 (gamma-aminobutyric acid type A receptor subunit beta3): Childhood absence epilepsy (ORPHA:64280, occasional)
- GABRG2 (gamma-aminobutyric acid type A receptor subunit gamma2): Childhood absence epilepsy (ORPHA:64280, occasional)
- HLCS (holocarboxylase synthetase): holocarboxylase synthetase deficiency (OMIM:253270)
- JRK (Jrk helix-turn-helix protein): Childhood absence epilepsy (ORPHA:64280, occasional)
- KCNT1 (potassium sodium-activated channel subfamily T member 1): Sleep-related hypermotor epilepsy (ORPHA:98784, occasional)
- MT-ATP6 (mitochondrially encoded ATP synthase 6): Mitochondrial DNA-associated Leigh syndrome (ORPHA:255210, occasional)
- MT-ND1 (mitochondrially encoded NADH dehydrogenase 1): Mitochondrial DNA-associated Leigh syndrome (ORPHA:255210, occasional)
- MT-ND2 (mitochondrially encoded NADH dehydrogenase 2): Mitochondrial DNA-associated Leigh syndrome (ORPHA:255210, occasional)
- MT-ND3 (mitochondrially encoded NADH dehydrogenase 3): Mitochondrial DNA-associated Leigh syndrome (ORPHA:255210, occasional)
- MT-ND4 (mitochondrially encoded NADH dehydrogenase 4): Mitochondrial DNA-associated Leigh syndrome (ORPHA:255210, occasional)
- MT-ND5 (mitochondrially encoded NADH dehydrogenase 5): Mitochondrial DNA-associated Leigh syndrome (ORPHA:255210, occasional)
- MT-ND6 (mitochondrially encoded NADH dehydrogenase 6): Mitochondrial DNA-associated Leigh syndrome (ORPHA:255210, occasional)
- MT-TK (mitochondrially encoded tRNA lysine): Mitochondrial DNA-associated Leigh syndrome (ORPHA:255210, occasional)
- MT-TL1 (mitochondrially encoded tRNA leucine 1 (UUA/G)): Mitochondrial DNA-associated Leigh syndrome (ORPHA:255210, occasional)
- MT-TV (mitochondrially encoded tRNA valine): Mitochondrial DNA-associated Leigh syndrome (ORPHA:255210, occasional)
- MT-TW (mitochondrially encoded tRNA tryptophan): Mitochondrial DNA-associated Leigh syndrome (ORPHA:255210, occasional)
- NRXN1 (neurexin 1): Pitt-Hopkins-like syndrome 2 (OMIM:614325)
- SYT1 (synaptotagmin 1): Infantile hypotonia-oculomotor anomalies-hyperkinetic movements-developmental delay syndrome (ORPHA:522077, occasional)
- TCF4 (transcription factor 4): Pitt-Hopkins syndrome (ORPHA:2896, frequent)
- TLK2 (tousled like kinase 2): intellectual developmental disorder, autosomal dominant 57 (OMIM:618050, 1/2)
- UQCRFS1 (ubiquinol-cytochrome c reductase, Rieske iron-sulfur polypeptide 1): mitochondrial complex III deficiency, nuclear type 10 (OMIM:618775, 1/2)

Further genes annotated to more specific terms (3):
MECP2, RNU2-2, CASK
